negative regulation of transforming growth factor beta1 production
Rattus norvegicus, Gene Ontology annotations

Any process that stops, prevents, or reduces the frequency, rate, or extent of production of transforming growth factor-beta1.

Identifier: GO:0032911
Synonyms: down regulation of transforming growth factor-beta1 production; down-regulation of transforming growth factor-beta1 production; downregulation of transforming growth factor-beta1 production; negative regulation of TGF-B1 production; negative regulation of TGFB1 production; negative regulation of transforming growth factor-beta1 production
Parent terms: is a regulation of transforming growth factor beta1 production; is a negative regulation of transforming growth factor beta production
Regulates: negatively regulates transforming growth factor beta1 production
Aspect: biological process
Evidence codes: IBA biological aspect of ancestor; ISO sequence orthology; ISS sequence or structural similarity

Genes annotated directly (6):
- Tyrobp (transmembrane immune signaling adaptor Tyrobp): involved in, IBA; ISO
- Gata6 (GATA binding protein 6): involved in, ISO
- Cd2ap (CD2-associated protein): acts upstream of or within, ISO
- Laptm4b (lysosomal protein transmembrane 4 beta): involved in, ISS; ISO
- Tsku (tsukushi, small leucine rich proteoglycan): involved in, ISS; ISO
- Furin (furin (paired basic amino acid cleaving enzyme)): involved in, ISO
